H3K4me1_Mobilized CD34 Primary Cells (part 1 of 3)
Homo sapiens, Harmonizome dataset Roadmap Epigenomics Histone Modification Site Profiles

Set type: histone modification site profile
Association: gene-histone modification site profile associations by modification of histone near gene in cell or tissue
Measurement: histone DNA-binding by ChIP-seq

Genes (6741):
A4GALT, AACS, AAGAB, AAK1, AARD, AASDH, AASS, ABAT, ABCA17P, ABCA3, ABCA9, ABCB4, ABCB6, ABCB8, ABCC13, ABCC3, ABCC4, ABCC8, ABCD1, ABCD2, ABCD3, ABCF2, ABCF3, ABCG1, ABCG2,
ABCG4, ABHD1, ABHD11, ABHD12, ABHD17C, ABHD18, ABHD6, ABI3, ABI3BP, ABL1, ABL2, ABLIM2, ABRACL, ABRAXAS1, ABT1, ABTB1, ABTB2, ACACA, ACAD10, ACAD11, ACAD8, ACADL, ACAN, ACAP2, ACAT2,
ACE, ACER2, ACER3, ACHE, ACIN1, ACKR3, ACO1, ACO2, ACOT1, ACOT12, ACOT13, ACOT4, ACOT7, ACOT8, ACOX1, ACOXL, ACP2, ACP3, ACP6, ACRBP, ACSBG1, ACSL4, ACSS2, ACSS3, ACTC1,
ACTL10, ACTL6A, ACTN2, ACTR10, ACTR1A, ACTR5, ACTR6, ACTRT3, ACVR1, ACVR1C, ACVR2B, ACYP2, ADAM11, ADAM12, ADAM22, ADAM23, ADAM32, ADAM33, ADAMTS1, ADAMTS12, ADAMTS14, ADAMTS16, ADAMTS20, ADAMTS3, ADAMTS6,
ADAMTS7, ADAMTSL3, ADAMTSL5, ADAP2, ADAR, ADARB2, ADAT2, ADCK1, ADCK5, ADCY1, ADCY2, ADCY6, ADCYAP1R1, ADGRA1, ADGRB3, ADGRD1, ADGRD2, ADGRE3, ADGRF3, ADGRG2, ADGRG3, ADGRG6, ADGRG7, ADGRV1, ADH1C,
ADH5, ADI1, ADK, ADORA1, ADORA2A, ADORA2A-AS1, ADORA2B, ADPRH, ADRA1B, ADRA1D, ADRA2C, ADRB1, ADRB2, ADSS1, ADTRP, AFDN, AFDN-DT, AFG1L, AFG2A, AFMID, AGAP1, AGBL2, AGBL4, AGBL5, AGFG2,
AGK, AGMAT, AGTPBP1, AGTR1, AHCTF1, AHCYL2, AHI1, AHI1-DT, AHSA1, AIF1L, AIFM1, AIFM2, AIFM3, AIG1, AIMP1, AIMP2, AJAP1, AK3, AK5, AK7, AK9, AKAIN1, AKAP1, AKAP5, AKAP7,
AKIP1, AKR1B1, AKR1E2, AKR7A3, AKR7L, AKT1S1, AKT3, AKTIP, ALAD, ALDH1A2, ALDH1A3, ALDH1B1, ALDH1L1, ALDH3A2, ALDH5A1, ALDH6A1, ALDOC, ALG1, ALG10, ALG10B, ALG14, ALG2, ALG3, ALG5, ALG6,
ALG8, ALK, ALKAL1, ALKAL2, ALKBH1, ALKBH4, ALKBH6, ALKBH7, ALMS1, ALPK3, ALPL, ALS2CL, ALX1, ALX4, ALYREF, AMACR, AMBRA1, AMDHD1, AMER1, AMER2, AMIGO1, AMMECR1L, AMN1, AMOTL1, AMOTL2,
AMPD2, AMT, ANAPC1, ANAPC11, ANAPC13, ANAPC15, ANAPC2, ANAPC4, ANAPC7, ANGPTL2, ANGPTL5, ANK1, ANKDD1A, ANKEF1, ANKFY1, ANKIB1, ANKK1, ANKRA2, ANKRD13A, ANKRD17, ANKRD18B, ANKRD18DP, ANKRD20A11P, ANKRD20A5P, ANKRD22,
ANKRD26, ANKRD28, ANKRD29, ANKRD31, ANKRD34B, ANKRD35, ANKRD36B, ANKRD36BP2, ANKRD37, ANKRD40, ANKRD42, ANKRD45, ANKRD49, ANKRD53, ANKRD63, ANKRD9, ANKS1A, ANKS1B, ANKS3, ANKS6, ANO10, ANO3, ANO5, ANTXR2, ANXA2R,
ANXA3, ANXA5, AOAH, AOPEP, AOX1, AP1G1, AP1M1, AP1S1, AP1S2, AP1S3, AP3B2, AP3M1, AP3S1, AP3S2, AP5M1, AP5S1, AP5Z1, APAF1, APBA3, APBB1, APBB2, APC, APEH, APEX2, APH1B,
APIP, APLF, APLN, APLNR, APOB, APOBEC2, APOBEC3A, APOBEC3C, APOBEC3D, APOBEC3H, APOC1, APOC1P1, APOE, APOL3, APOM, APOOL, APPL1, APRT, APTX, AQP1, AQP10, AQP11, ARAP3, ARC, AREL1,
ARF4, ARFGAP1, ARFGEF3, ARFIP2, ARFRP1, ARG2, ARGFXP2, ARHGAP1, ARHGAP10, ARHGAP12, ARHGAP18, ARHGAP19, ARHGAP19-SLIT1, ARHGAP22, ARHGAP24, ARHGAP25, ARHGAP26, ARHGAP30, ARHGAP33, ARHGAP40, ARHGAP42, ARHGAP5, ARHGAP6, ARHGDIG, ARHGEF10,
ARHGEF10L, ARHGEF11, ARHGEF16, ARHGEF28, ARHGEF3, ARHGEF37, ARHGEF6, ARHGEF7, ARID5B, ARIH2, ARIH2OS, ARL1, ARL16, ARL2BP, ARL4A, ARL6IP1, ARL6IP4, ARL6IP6, ARL8A, ARL8B, ARMC2, ARMC3, ARMC6, ARMC9, ARMCX1,
ARMCX4, ARMCX6, ARMH1, ARMH4, ARNT2, ARPIN, ARPIN-AP3S2, ARRDC1, ARRDC2, ARSB, ARSD, ARSI, ARSJ, ARSK, ART5, ARV1, ARVCF, AS3MT, ASAH2B, ASAP2, ASAP3, ASB1, ASB13, ASB16-AS1, ASB2,
ASB3, ASB7, ASCC1, ASCC2, ASCL1, ASH2L, ASL, ASPG, ASPNAT, ASS1, ASXL3, ATE1, ATF1, ATF2, ATF5, ATG12, ATG16L1, ATG4B, ATG9A, ATIC, ATOH1, ATOSA, ATP10D, ATP11A, ATP11C,
ATP12A, ATP13A2, ATP1A1-AS1, ATP1A3, ATP1B2, ATP1B4, ATP2B2, ATP2B4, ATP2C2, ATP5F1A, ATP5MC1, ATP5MC3, ATP5ME, ATP5MF, ATP5MF-PTCD1, ATP5MK, ATP5PF, ATP6V0A4, ATP6V0B, ATP6V0C, ATP6V0D1, ATP6V1D, ATP7B, ATP8A1, ATP8A2,
ATP8B1, ATP8B2, ATP9A, ATRAID, ATRNL1, ATRX, ATXN1L, ATXN7L1, ATXN7L2, AUP1, AURKA, AVEN, AVPI1, AVPR2, AXIN2, AXL, AZIN1, B3GALNT1, B3GALNT2, B3GALT2, B3GALT5-AS1, B3GAT1, B3GNT4, B3GNT6, B4GALNT1,
B4GALNT3, B4GALNT4, B4GALT7, B9D1, BABAM1, BABAM2, BAD, BAG1, BAG3, BAHD1, BAIAP2L1, BAIAP3, BANF1, BATF2, BATF3, BAX, BAZ1B, BBIP1, BBOF1, BBS1, BBS10, BBS12, BBS2, BBS4, BBS5,
BCAM, BCAN, BCAP29, BCAP31, BCAS2, BCAS3, BCAT2, BCCIP, BCKDHA, BCKDHB, BCL11B, BCL2L10, BCL2L12, BCL2L15, BCO1, BCORP1, BCRP2, BCRP3, BCS1L, BDH2, BDNF-AS, BEAN1, BEND5, BET1, BFSP1,
BGLAP, BHLHE23, BHMT2, BICC1, BICDL1, BICDL3P, BICRA, BIK, BIN2, BIRC5, BLM, BLOC1S2, BLTP2, BLVRA, BLVRB, BMAL2, BMERB1, BMP2, BMP3, BMP7, BMP8A, BMP8B, BMPER, BMPR1A, BMPR1B,
BMS1, BMS1P4, BNC2, BNIP3, BOC, BOD1L1, BOK-AS1, BOLA3, BOLA3-DT, BOLL, BOP1, BORA, BORCS6, BPHL, BPI, BPNT1, BRAP, BRCA1, BRCC3, BRD1, BRD3OS, BRD8, BRD9, BRF1, BRF2,
BRINP2, BRIX1, BRME1, BRMS1L, BRPF3, BRSK1, BRSK2, BRWD1, BRWD1-AS1, BST1, BST2, BSX, BTBD10, BTBD17, BTBD6, BTBD9, BTD, BTF3L4, BTLA, BTN1A1, BTN2A3P, BTRC, BUB1, BUD13, BUD23,
C10orf105, C10orf53, C10orf67, C10orf71, C10orf88, C10orf95, C11orf68, C11orf71, C12orf42, C12orf56, C12orf60, C14orf119, C14orf132, C14orf39, C16orf46, C16orf86, C17orf75, C18ORF21, C18orf54, C19orf33, C19orf38, C19orf44, C19orf47, C1D, C1orf115,
C1orf122, C1orf159, C1orf162, C1orf220, C1orf53, C1orf54, C1orf74, C1orf87, C1QL1, C1QL2, C1QTNF1, C1QTNF12, C1RL, C20orf96, C22orf23, C22orf39, C2CD3, C2CD4B, C2CD4C, C2orf15, C2orf42, C2orf66, C2orf69, C2orf76, C3orf18,
C3orf52, C3orf62, C3orf70, C3orf80, C4orf33, C4orf36, C4orf46, C5AR2, C5orf15, C5orf22, C5orf34, C5orf52, C5orf63, C6orf118, C6orf52, C7orf25, C7orf57, C8orf33, C8orf48, C8orf74, C9orf163, C9orf40, C9orf72, CA12, CA13,
CA2, CA3, CA5B, CA7, CA8, CABLES1, CABLES2, CABP7, CABYR, CACFD1, CACHD1, CACNA1A, CACNA1B, CACNA1C, CACNA1G, CACNA1H, CACNA2D1, CACNA2D2, CACNA2D3, CACNA2D4, CACNG6, CACTIN-AS1, CADM2, CADM4, CADPS2,
CALB2, CALCR, CALHM1, CALM1, CALML4, CALR, CALR3, CALY, CAMK2B, CAMK2D, CAMK2N2, CAMK4, CAMKK1, CAMKK2, CAMLG, CAMP, CAMSAP2, CAMSAP3, CAMTA2, CAND2, CAP2, CAPN10, CAPN3, CAPN5, CAPRIN2,
CAPS2, CAPSL, CARD10, CARD19, CARM1, CARMIL1, CARMIL2, CARMIL3, CASK, CASKIN2, CASP12, CASP7, CASS4, CAST, CATIP, CATSPERD, CATSPERE, CAVIN2, CAVIN3, CBFA2T2, CBL, CBX7, CBY1, CC2D1A, CC2D2A,
CC2D2B, CCBE1, CCDC102A, CCDC102B, CCDC110, CCDC112, CCDC122, CCDC124, CCDC13, CCDC134, CCDC138, CCDC140, CCDC144BP, CCDC15, CCDC152, CCDC160, CCDC163, CCDC169, CCDC169-SOHLH2, CCDC170, CCDC177, CCDC180, CCDC181, CCDC185, CCDC196,
CCDC28A, CCDC3, CCDC33, CCDC34, CCDC38, CCDC39, CCDC43, CCDC47, CCDC50, CCDC59, CCDC6, CCDC62, CCDC63, CCDC68, CCDC7, CCDC81, CCDC82, CCDC83, CCDC85A, CCDC85B, CCDC85C, CCDC9, CCDC92, CCKBR, CCL19,
CCL23, CCL24, CCL4, CCL7, CCN1, CCN2, CCN3, CCN5, CCNA1, CCNA2, CCNB2, CCNF, CCNG1, CCNI2, CCNJL, CCNL2, CCNP, CCNYL1, CCR1, CCR4, CCR5, CCSAP, CCT2, CCT3, CCT6A,
CD163L1, CD164L2, CD177, CD180, CD19, CD1D, CD1E, CD200R1, CD22, CD24, CD247, CD274, CD276, CD28, CD2BP2, CD300LD, CD300LF, CD300LG, CD320, CD3E, CD4, CD40LG, CD5, CD52, CD6,
CD72, CD79B, CD80, CD86, CD8A, CD8B, CD93, CD99L2, CDA, CDAN1, CDC123, CDC14B, CDC20B, CDC23, CDC26, CDC37L1, CDC42BPA, CDC42EP5, CDC50B, CDCA3, CDCA5, CDH1, CDH10, CDH11, CDH12,
CDH15, CDH17, CDH18, CDH24, CDH7, CDHR1, CDHR2, CDIN1, CDIPT, CDK10, CDK18, CDK2, CDK20, CDK4, CDK5R1, CDK5RAP3, CDK8, CDKAL1, CDKL2, CDKL3, CDKL5, CDKN2A-AS1, CDKN2B, CDKN2B-AS1, CDNF,
CDON, CDR2, CDS1, CEACAM1, CEACAM21, CEBPA, CEBPE, CEBPG, CEBPZ, CECR3, CECR7, CELF3, CELF5, CELF6, CELSR2, CELSR3, CENATAC, CENPE, CENPH, CENPI, CENPK, CENPL, CENPO, CENPP, CENPV,
CEP104, CEP131, CEP135, CEP152, CEP162, CEP164, CEP170B, CEP19, CEP250, CEP290, CEP41, CEP44, CEP57, CEP70, CEP72, CEP76, CEP78, CEP83, CEP89, CERCAM, CERKL, CERS1, CERS2, CERS4, CERS5,
CERT1, CES3, CETN3, CETN4P, CETP, CFAP100, CFAP126, CFAP144, CFAP161, CFAP206, CFAP20DC, CFAP210, CFAP221, CFAP251, CFAP263, CFAP299, CFAP300, CFAP36, CFAP418, CFAP43, CFAP44, CFAP46, CFAP47, CFAP57, CFAP61,
CFAP65, CFAP68, CFAP69, CFAP70, CFAP73, CFAP74, CFAP91, CFAP95, CFAP97, CFDP1, CFI, CFL1, CFL2, CFLAR-AS1, CFTR, CGNL1, CH25H, CHAC1, CHAC2, CHAD, CHAF1B, CHCHD10, CHCHD2, CHCHD5, CHCHD6,
CHCHD7, CHD1, CHD3, CHD5, CHD7, CHD9, CHDH, CHEK2, CHERP, CHFR, CHGA, CHGB, CHI3L1, CHIC1, CHKB, CHKB-CPT1B, CHLSN, CHMP1A, CHMP4A, CHMP4C, CHMP5, CHMP6, CHN1, CHN2, CHORDC1,
CHP2, CHRDL2, CHRNA4, CHRNA6, CHRNA7, CHRNB4, CHST14, CHST15, CHST2, CHST4, CHST6, CHST7, CHSY3, CHTF18, CHTF8, CHURC1, CHURC1-FNTB, CIAO1, CIAO2A, CIAO2B, CIAPIN1, CIBAR1, CIDEA, CIDECP1, CILP,
CIMAP1C, CIMAP3, CIMIP2B, CIMIP2C, CIMIP6, CINP, CISD2, CISD3, CIT, CITED1, CKAP2, CKAP4, CKMT2, CKS1B, CLASP1, CLBA1, CLCN3, CLCN5, CLCN6, CLDN1, CLDN11, CLDN23, CLDN3, CLDN9, CLDND2,
CLEC11A, CLEC2L, CLEC4A, CLEC5A, CLGN, CLIP2, CLK1, CLMB, CLMN, CLMP, CLN3, CLN5, CLNK, CLOCK, CLPSL2, CLPTM1L, CLSPN, CLSTN1, CLTB, CLTCL1, CLUL1, CLVS2, CLXN, CLYBL, CMA1,
CMAHP, CMBL, CMC4, CMKLR1, CMKLR2, CMSS1, CMTM3, CMTM4, CMTM5, CMTM8, CNEP1R1, CNGA1, CNIH2, CNIH3, CNKSR2, CNN3, CNOT3, CNOT6L, CNOT9, CNP, CNPY1, CNPY2, CNPY4, CNR1, CNRIP1,
CNTN1, CNTN2, CNTN4, CNTN5, CNTNAP2, CNTNAP5, CNTRL, COA1, COA4, COA5, COA6, COA7, COA8, COBL, COBLL1, COCH, COG7, COG8, COL13A1, COL14A1, COL15A1, COL16A1, COL18A1, COL19A1, COL1A2,
COL21A1, COL22A1, COL23A1, COL24A1, COL25A1, COL27A1, COL4A1, COL4A2, COL4A3, COL4A4, COL4A5, COL4A6, COL5A1, COL6A1, COL6A2, COL7A1, COL8A1, COL8A2, COLGALT1, COLGALT2, COMMD1, COMMD2, COMMD4, COMMD7, COMMD9,
COMTD1, COPB2, COPE, COPG1, COPG2, COPRS, COPS2, COPS6, COPS9, COPZ1, COQ10B, COQ3, COQ4, COQ5, COQ7, COQ8B, COQ9, CORO2A, CORO2B, COX10, COX11, COX14, COX15, COX16, COX4I1,
COX5B, COX6A1, COX7A1, COX7A2, COXFA4, COXFA4L3, CPA3, CPA6, CPAMD8, CPAP, CPE, CPEB1, CPEB4, CPLANE1, CPLANE2, CPLX1, CPLX3, CPNE4, CPNE9, CPOX, CPQ, CPSF3, CPSF4, CPSF7, CPTP,
CPVL, CR1, CR1L, CR2, CRABP2, CRACDL, CRACR2A, CREB3L1, CREB3L3, CREB3L4, CREG2, CRELD1, CRELD2, CRHBP, CRHR2, CRIM1, CRIP3, CRIPT, CRISPLD1, CRISPLD2, CRLF1, CRLS1, CROCC, CRPPA, CRTAC1,
CRTAP, CRTC1, CRTC3, CRYBA2, CRYBA4, CRYBB1, CRYGD, CRYGN, CRYL1, CRYZ, CRYZL1, CSF1, CSF2, CSF3, CSKMT, CSNK1E, CSNK1G1, CSPG4, CSRNP2, CSRP1, CSRP2, CSRP3, CSTB, CSTF1, CSTF2,
CSTF3, CSTPP1, CT62, CTC1, CTDNEP1, CTDSPL, CTH, CTNNA1, CTNNA2, CTNNBIP1, CTNND2, CTPS2, CTR9, CTSF, CTSG, CTSH, CTSL, CTSV, CTSW, CTTN, CTTNBP2, CTTNBP2NL, CTU1, CTXN2, CUL4A,
CUL9, CUTA, CUTC, CWC15, CWC27, CWF19L1, CWH43, CXADR, CXCL1, CXCL12, CXCL14, CXCL3, CXCL5, CXCL8, CXCR1, CXCR2, CXCR3, CXCR5, CXXC1, CXXC4, CYB561A3, CYB5A, CYB5B, CYB5R2, CYBRD1,
CYCS, CYFIP1, CYP1A1, CYP1B1, CYP24A1, CYP26A1, CYP27A1, CYP2J2, CYP2S1, CYP2U1, CYP39A1, CYP4F22, CYP4V2, CYP4X1, CYP51A1, CYRIB, CYS1, CYSLTR1, CYSTM1, CYTH2, CYTH4, CZIB, D2HGDH, DAAM2, DACH2,
DACT2, DACT3, DAG1, DAGLA, DAPK2, DAPK3, DAPL1, DARS2, DAW1, DBF4, DBF4B, DBI, DBT, DBX2, DCAF13, DCAF16, DCAF17, DCAF4, DCAF5, DCAF6, DCBLD1, DCBLD2, DCDC1, DCHS1, DCHS2,
DCLK1, DCLRE1B, DCP2, DCPH1, DCSTAMP, DCTN5, DCTN6, DCTPP1, DCXR, DDB2, DDIT4L, DDO, DDX11, DDX12P, DDX19A, DDX23, DDX27, DDX28, DDX42, DDX49, DDX5, DDX51, DDX54, DDX56, DDX59,
DDX60, DECR1, DEDD, DEDD2, DEF8, DEFA10P, DEMA1, DENND1C, DENND2B, DENND2C, DENND6B, DENR, DEPDC1, DEPDC1B, DEPDC5, DERA, DERL2, DES, DESI1, DET1, DEUP1, DFFB, DGAT2, DGAT2L6, DGCR5,
DGCR6L, DGKG, DGKI, DGKK, DGLUCY, DHDDS, DHDH, DHFR, DHODH, DHRS11, DHRS4, DHRS4L1, DHRS4L2, DHRS7, DHX29, DHX32, DHX34, DHX35, DHX38, DHX57, DIAPH3, DIDO1, DIO1, DIP2A, DIP2C,
DIPK1A, DIPK1C, DIPK2B, DIRAS1, DIRAS2, DIRAS3, DIRC3, DIS3L, DIS3L2, DISP1, DISP2, DISP3, DKFZP434A062, DKK1, DKK3, DKK4, DLAT, DLEC1, DLEU7, DLG1, DLG5, DLGAP1, DLL3, DLL4, DLX2,
DLX3, DLX6, DMAC2L, DMAP1, DMBT1, DMC1, DMGDH, DMRT1, DMRT2, DMRT3, DMWD, DMXL2, DNAAF1, DNAAF10, DNAAF11, DNAAF19, DNAAF3, DNAAF8, DNAAF9, DNAH10, DNAH11, DNAH12, DNAH3, DNAH6, DNAH7,
DNAH8, DNAH9, DNAI3, DNAI4, DNAJB12, DNAJB2, DNAJB9, DNAJC1, DNAJC17, DNAJC19, DNAJC24, DNAJC25, DNAJC25-GNG10, DNAJC27, DNAJC27-AS1, DNAJC28, DNAJC3, DNAJC30, DNAJC4, DNAL1, DNAL4, DNALI1, DNASE1L3, DNER, DNM1L,
DNM3OS, DNMBP, DNMBP-AS1, DNPEP, DNTTIP1, DOC2A, DOC2GP, DOCK2, DOCK3, DOCK4, DOCK6, DOCK7, DOCK8-AS1, DOCK9, DOK5, DOK6, DOK7, DOLK, DOLPP1, DONSON, DOP1A, DOP1B, DORIP1, DPCD, DPEP2,
DPF3, DPH5, DPH6, DPM1, DPP4, DPP6, DPP7, DPP9, DPY19L2P4, DPY19L3, DPY30, DPYS, DPYSL2, DPYSL4, DPYSL5, DRAP1, DRC1, DRC11, DRC2, DRC5, DRD2, DRG1, DRG2, DROSHA, DRP2,
DSC2, DSCC1, DSCR9, DSEL, DSN1, DSP, DTL, DTNA, DTNB, DTWD2, DTX3, DTX3L, DTX4, DUOX1, DUS1L, DUS2, DUSP1, DUSP12, DUSP14, DUSP16, DUSP18, DUSP23, DUSP26, DUSP4, DVL2,
DXO, DYDC1, DYDC2, DYM, DYNAP, DYNC1I1, DYNC1I2, DYNC1LI1, DYNC2H1, DYNC2I2, DYNC2LI1, DYNLRB2, DYNLT2, DYNLT2B, DYNLT3, DYNLT5, DZANK1, DZIP1, DZIP1L, DZIP3, E2F1, E2F4, E2F5, E2F7, EBF3,
EBI3, EBNA1BP2, EBP, ECD, ECH1, ECHDC2, ECHDC3, ECHS1, ECI1, ECI2, ECM1, ECRG4, ECSCR, ECSIT, ECT2L, EDA, EDA2R, EDC3, EDF1, EDN1, EDN3, EED, EEF1A2, EEF1AKMT2, EEF1AKMT3,
EEF1DP3, EEF1G, EEF2, EEIG2, EFCAB10, EFCAB12, EFCAB13, EFCAB6, EFCAB7, EFCC1, EFHC1, EFHD1, EFNA3, EFNA5, EFNB2, EFNB3, EFR3B, EFS, EFTUD2, EGFL6, EGFLAM, EGFR, EGR3, EHD1, EHHADH,
EI24, EID2, EIF1AD, EIF1AX, EIF2A, EIF2B1, EIF2B4, EIF2S1, EIF2S3, EIF3I, EIF3J, EIF3K, EIF4E, EIF4E1B, EIF4E3, EIF4ENIF1, EIF5, EIF5A, EIF5A2, EIF5B, ELAC2, ELAPOR2, ELAVL2, ELAVL3, ELAVL4,
ELFN2, ELK1, ELK4, ELL3, ELMOD1, ELMOD2, ELMOD3, ELN, ELOB, ELOC, ELOVL1, ELOVL2, ELOVL3, ELOVL4, ELOVL6, ELP4, EMC2, EMC3, EMC4, EMC6, EMC7, EMC8, EME1, EME2, EMG1,
EMID1, EMILIN2, EMILIN3, EML1, EML5, EMP2, EMSY, EMX2OS, ENAH, ENC1, ENDOD1, ENDOV, ENHO, ENO1-AS1, ENO4, ENOPH1, ENOX1, ENPP1, ENPP2, ENPP5, ENSA, ENTPD3, ENTPD3-AS1, ENTPD5, ENTPD6,
ENTR1, ENTREP2, ENY2, EOGT, EOLA1, EOMES, EP400, EPAS1, EPB41L4A, EPB41L4B, EPB41L5, EPB42, EPC2, EPCAM, EPCIP, EPCIP-AS1, EPG5, EPHA1, EPHA3, EPHA4, EPHA5, EPHA6, EPHA8, EPHB3, EPHB4,
EPHB6, EPHX2, EPHX3, EPN1, EPO, EPS8, ERAL1, ERBB3, ERBIN, ERC2, ERCC1, ERCC2, ERCC3, ERCC4, ERCC6, ERCC6L, ERCC6L2-AS1, ERCC8, ERGIC3, ERICH3, ERICH5, ERICH6B, ERLEC1, ERMAP, ERMARD,
ERMN, ERN1, ERN2, ERP29, ERP44, ERRFI1, ERVFRD-1, ERVMER34-1, ESCO1, ESCO2, ESM1, ESPL1, ESPN, ESR2, ESRP1, ESRRA, ESRRG, ESX1, ESYT1, ESYT3, ETF1, ETFA, ETFDH, ETNK2, ETNPPL,
ETV4, ETV5, ETV7, EVA1C, EVC2, EVI2B, EVI5L, EVPLL, EXD2, EXO1, EXO5, EXOC5, EXOC8, EXOSC1, EXOSC3, EXOSC4, EXOSC5, EXOSC7, EXOSC9, EXPH5, EXTL3, EZH2, F13A1, F2RL1, F5,
F8, FA2H, FAABTP, FAAH2, FAAP100, FAAP24, FABP3, FABP6, FAF2, FAHD1, FAHD2A, FAIM2, FAM110C, FAM111B, FAM114A2, FAM120A2P, FAM124A, FAM131A, FAM131C, FAM135A, FAM135B, FAM13B, FAM13C, FAM149A, FAM149B1,
FAM151B, FAM153CP, FAM161A, FAM161B, FAM162A, FAM162B, FAM168A, FAM169A, FAM171A1, FAM184B, FAM185A, FAM186B, FAM201A, FAM20A, FAM20C, FAM217B, FAM218A, FAM220A, FAM221B, FAM222A, FAM222B, FAM229B, FAM234A, FAM241A, FAM241B,
FAM32A, FAM3B, FAM3D, FAM43B, FAM47E-STBD1, FAM50A, FAM53A, FAM76A, FAM76B, FAM78B, FAM81A, FAM86C1P, FAM86DP, FAM86HP, FAM89B, FAM90A1, FANCA, FANCB, FANCC, FANCD2, FANCE, FANCG, FANCI, FAR1, FARP1,
FARS2, FAS, FASN, FASTKD3, FASTKD4, FAT4, FAU, FAXC, FAXDC2, FBF1, FBH1, FBLIM1, FBLL1, FBLN5, FBLN7, FBN2, FBXL12, FBXL16, FBXL17, FBXL18, FBXL2, FBXL21P, FBXL7, FBXO10, FBXO16,
FBXO17, FBXO2, FBXO24, FBXO25, FBXO3, FBXO30, FBXO32, FBXO38, FBXO39, FBXO41, FBXO47, FBXO48, FBXO8, FBXW4, FCAR, FCGR1BP, FCGR2A, FCHO2, FCHSD1, FCRL5, FCRLA, FCSK, FDX2, FDXACB1, FDXR,
FEN1, FER, FER1L6-AS1, FERMT2, FFAR3, FFAR4, FGD1, FGD3, FGF12, FGF14-IT1, FGF4, FGF5, FGF7, FGFBP2, FGFBP3, FGFR1OP2, FGFR4, FHIP1A, FHIP1B, FHIP2B, FHIT, FHL1, FHL3, FHOD3, FIBCD1,
FIG4, FIGN, FIGNL1, FIRRM, FITM1, FKBP11, FKBP14, FKBP3, FKBP4, FKBP8, FKBP9, FKTN, FLAD1, FLJ16779, FLJ30679, FLJ36777, FLJ44511, FLT4, FLVCR2, FLYWCH2, FMC1, FMN1, FMN2, FMO4, FMOD,
FN1, FN3K, FN3KRP, FNBP1L, FNDC1, FNDC11, FNDC3B, FNDC4, FNTA, FOLH1, FOSL1, FOXA1, FOXC2, FOXD2, FOXF2, FOXG1, FOXH1, FOXI2, FOXI3, FOXM1, FOXN4, FOXO3, FOXQ1, FOXRED1, FOXRED2,
FPR2, FRA10AC1, FRAS1, FREM2, FREM3, FRG1, FRG1BP, FRMD3, FRMD5, FRMPD1, FRRS1, FRRS1L, FRZB, FSBP, FSD1L, FSTL1, FSTL5, FTO, FTSJ1, FTX, FUBP3, FUT6, FUZ, FXYD2, FXYD5,
FYB1, FYTTD1, FZD10, FZD2, FZD3, FZD4, FZD7, FZD9, GAA, GAB1, GAB3, GABPA, GABPB2, GABRA2, GABRA5, GABRB2, GABRD, GABRG3, GABRQ, GABRR1, GAD2, GADD45B, GADD45G, GADL1, GAL,
GAL3ST3, GALC, GALK2, GALNS, GALNT1, GALNT10, GALNT11, GALNT12, GALNT15, GALNT16, GALNT3, GALNT4, GALNT5, GALNT6, GALNTL6, GALR1, GAN, GAPVD1, GAR1, GAREM1, GAREM2, GARRE1, GAS1, GAS2L2, GAS2L3,
GAS5, GAS6, GAS7, GASK1A, GATA4, GATB, GATD1, GBE1, GBP2, GBP5, GBP6, GBX1, GBX2, GCC1, GCC2, GCDH, GCGR, GCLM, GCN1, GCOM1, GCSH, GDAP1, GDAP1L1, GDE1, GDF1,
GDF3, GDPD5, GEMIN6, GEMIN8, GEN1, GFM2, GFOD2, GFOD3P, GFPT2, GFRA2, GFRA3, GFUS, GGACT, GGH, GGN, GGT5, GHITM, GID8, GIMAP1, GIMAP1-GIMAP5, GIMAP4, GIN1, GINM1, GINS2, GIPC1,
GIPC2, GIT1, GJA3, GJA4, GJA5, GJB2, GJB6, GJC1, GJC3, GJD2, GK, GLB1L2, GLDC, GLDN, GLG1, GLI3, GLIPR1L1, GLMP, GLO1, GLOD4, GLP1R, GLRA3, GLRB, GLRX5, GLS2,
GLT1D1, GLT8D2, GLYATL1, GLYATL2, GMDS, GMEB1, GMEB2, GMFG, GMIP, GMNC, GMPPA, GMPPB, GMPR, GMPR2, GNA14, GNAI3, GNAL, GNAS, GNAZ, GNB1L, GNB5, GNE, GNG12, GNG2, GNG3,
GNG8, GNMT, GNPDA1, GNPDA2, GNRHR2, GNS, GOLGA1, GOLGA2, GOLGA7B, GOLGA8B, GOLM2, GOLT1A, GOLT1B, GON7, GORAB, GOSR1, GOT1, GPALPP1, GPAM, GPAT3, GPATCH3, GPATCH4, GPC1, GPC2, GPC3,
GPC4, GPC6, GPER1, GPIHBP1, GPKOW, GPM6B, GPN1, GPN3, GPR12, GPR135, GPR137, GPR137B, GPR151, GPR153, GPR158, GPR161, GPR162, GPR17, GPR171, GPR173, GPR18, GPR183, GPR20, GPR25, GPR27,
GPR3, GPR34, GPR39, GPR50, GPR55, GPR6, GPR63, GPR68, GPR83, GPRASP1, GPRC5A, GPRC5B, GPRC5C, GPRIN2, GPS1, GPT2, GPX1, GPX3, GPX5, GRAMD2A, GRB14, GREB1L, GREM1, GREM2, GRHL1
